Organism: Homo sapiens
Source: ChEA3 tissue library, breast
Content: genes co-expressed with the factor in samples of this tissue

Co-expressed genes (300):
ETFA, GID8, PFDN4, RPRM, GPR27, RBM8A, BOLA1, RPS3, CBFA2T3, CDT1, VPS72, TRAPPC2L, C1orf56, PRMT6, PSMC1, SUPT4H1, GATA3, TBX2, KCNK15, MSX2, RAE1, HDDC3, FBP1, ENSA, ZBTB42,
SYNJ2BP-COX16, STARD10, HNRNPF, ATP5MJ, ABT1, MRFAP1L1, MGMT, TSEN34, RMND5B, AAGAB, ADRA2C, HMGB1, GSE1, TRMT112, PTPMT1, KRT18, THOC7, RPS14, RTL8B, CEP15, DCLRE1B, TM7SF2, ZNF48, RNF223, BCAS2,
DYNLL2, JTB, FAM120AOS, RPS27A, RTF2, PMS2P7, SULT2B1, TDH, ATP5MG, TUBD1, KRT8, PRMT1, CLIC3, TBC1D30, METRN, ATP5F1E, DNPEP, VAPB, RPS7P11, SAPCD2, H3-3B, SMARCD2, PRRT3, TEDC1, ABHD11,
LYSET, SOX12, SLC25A38, CBX2, FAM86JP, MRPS34, MTCH2, EEF1AKMT1, CAPN12, FIS1, HMGN1P20, OLFM3, EMP2, TMEM120A, MDH2, HMCES, DNAJC30, TAF11, NHP2, UBE2I, PGP, ZNRF1, NSUN5P2, PRSS29P, MOAP1,
MAZ, TMEM18, NUDT16L1, ZC3H15, SKA2, RAD51C, ALKBH4, GABPB1, FLYWCH2, PSMD6, GCC1, CDC50B, RP11-163E9.1, PPP1CA, CETN3, CYB561, DNMT3B, IL18BP, ECI1, PDAP1, PPP4C, RMI2, MMACHC, FAM86EP, MRPS25,
RP11-367E12.4, LAGE3, CHLSN, LYSMD2, AKT1, CHMP1A, TLK2, CORO1B, TACO1, CENPBD1P, ZNF428, AP4B1, IDH2, ATP5MC3, BCAS3, DHTKD1, ITPK1, COA4, FOXA1, P2RY6, SPOUT1, HSPB1, ARPC4, NSUN5, MCRS1,
TFAP2C, PSPC1, SNRNP25, CCZ1B, SNRPE, RAD23B, CRCP, CENPB, TERF2IP, MACROD1, TUBA5P, KIF22, PPM1D, RPL27A, HMGN1P38, RBM17, ZDHHC12, PPP2R2C, PTCD1, USP7, GNB2, SUMO3, BRK1, CSDE1, POP7,
FAM174B, SERTAD3, LEO1, LHX1, NCBP2, TBL1X, FAHD1, SEPHS2, HMGN1, UFSP1, SNRPF, PCLAF, C15orf61, TMEM205, ATMIN, FRAT2, TRIM37, GATC, PPP2R5E, UBTF, AP1M2, SNAPC5, LRRC75A, HMGB1P5, BOLA2P3,
DAQB-143M3.10, MORF4L1, GFER, COA5, TIMELESS, NOL11, DBNDD1, CACNG4, DBF4, FTSJ3, POLR2J, CLDN3, RPS6KB1, RP11-43F13.1, SNRPD3, FUNDC1, TYW2, NUDT17, MARVELD3, SF3B2, FTCDNL1, UQCC4, STRA13, PSMC6, ZMAT2,
MRPL9, PYM1, HEATR6, ISOC1, ALDH5A1, SYNGR2, ATXN7L3B, BAG5, EBAG9, PTPN1, EPM2AIP1, CXXC5, RNF208, ALOX15, SAYSD1, FAM217B, ZMYND8, PRICKLE4, CCDC170, APRT, FKBP3, PKMYT1, MRPL28, IST1, NELFCD,
DCAF11, DCTPP1, EMC8, TARBP2, LRRC24, RPL12P42, TSN, MRPL11, PSMC5, APPBP2, TEDC2, GNG13, TPD52L1, PPP1R3D, RPS21, SLC9A2, GRHL2, YBX2, E2F6, RP11-397E7.2, MAGEF1, BDH1, SIKE1, ZNF687, RAB15,
TSEN54, COX5B, CBX8, DSCAM, DNAJC22, RAB3D, TMEM150C, MXD3, IL17D, KREMEN2, RNASEH2C, MYO5C, TRAPPC6A, RAB22A, OSTF1P1, TKFC, SETD3, GLRX5, TBL2, SMKR1, PSMA4, ZNHIT2, COIL, TLNRD1, AFG3L2P1

Transcription factor: ASCL2 (achaete-scute family bHLH transcription factor 2)
